GO term: prolactin signaling pathway
Species: Bos taurus
Database: Gene Ontology annotations
Description: The series of molecular signals initiated by the binding of the peptide hormone prolactin to its receptor on the surface of a target cell, and ending with the regulation of a downstream cellular process, e.g. transcription.
Identifier: GO:0038161
Synonyms: PRL signaling pathway; prolactin-mediated signaling pathway
Parent terms: is a hormone-mediated signaling pathway; is a cytokine-mediated signaling pathway
Aspect: biological process
Evidence codes: IEA electronic annotation

Genes annotated directly (3):
- IL23R (interleukin 23 receptor): involved in, IEA
- PRLR (prolactin receptor): involved in, IEA
- RELA (RELA proto-oncogene, NF-kB subunit): involved in, IEA
